# Olig2 (oligodendrocyte transcription factor 2) (part 1 of 2)

Organism: Rattus norvegicus
Source: TFLink, small- and large-scale evidence

Targets (6603):
Tbcd Zc3h4 Chd3 Slc12a6 Rnaseh2b Tnfrsf12a Mertk Mturn Ppp2r5e Adm Rps11 Srd5a1 Mob1a Bcat1 C5h1orf50 Sdhc C8h11orf52 Serbp1 Josd2 Dgat2 Agfg1 Cpe Pdcd2l Ube2e3 Elp2
Myh1 Dusp19 Bnip2 Fam227b Chic2 Nsa2 Psma5 Nutf2 Scrg1 Dnmt1 Vma12 Tp63 Wdr5b Pak1 Dcaf7 Dcaf15 Fbrs LOC102551304 Zkscan1 Man2c1 Arhgef2 Arfip2 Il17rd Mfap1a Aacs
Or10v9b Fam111a Adamts10 Tbck Golph3 Itln1 Lhfpl7 Thra Azi2 Abl1 Aida Sar1a Lyn Sh3gl3 Zc2hc1b Ercc6 Clk1 Ift88 Bltp2 Fgb Cnppd1 Rab37 Polr2a Fbxw9 Slc25a26
Nr4a1 Eid2b Zfp672 Phf8 Zbtb17 Fam72a St3gal1 Dusp15 Ss18 Taf5 Gpr176 Mib1 Cited1 Bpgm Trafd1 Fhod3 Ptk2 Selenoh Gab1 Pdss2 Cish Myo9a Siral2 Eloa2l Mki67
Zdhhc14 Nr2c2ap Zfp398 Utp23 Scd4 Kctd9 Cxxc5 Anp32a Patz1 Srxn1 Pms1 H2ac18 Nop14 Eid2 Csk Bace2 Aldh6a1 Zbtb45 Sphk2 Myt1 Gnl3 Actr6 Stat2 Sfxn4 Mettl16
Vom2r26 Ep400 Adam23 Abi1 Mybbp1a Golga1 Ptrh2 Dhx29 Drc9 Mrps30 Hnrnpll Kpna3 Lmo1 Rbis Tbc1d19 Scai Tmem109 Pitpnm1 Mapk1ip1 Mknk1 Pik3r2 Dnhd1 Arnt Puf60 Ccser2
P3h4 Ltbp3 Ciao2a Taf3 Nt5c3a Id2 Fkbp3 Mindy3 Mrpl2 Shroom4 Ap3s1 RT1-S3 Tada3 Med27 Mks1 Spata31f1 Ddx55 Kctd6 H3c15 Aarsd1 Atxn7l3b Dtwd2 Ube2k Decr2 Dcbld2
Polr1b Sall2 Eftud2 Tubb2a Trappc6b Lenep Rtn4 Rpl39 Sac3d1 Rem2 Lmntd2 Slc35b4 Cyp46a1 Thnsl1 Cacnb2 Rex1bd Ift70b Ears2 Gpalpp1 Dram2 Zfp212 Ermard Brca1 Spg21 Cstb
Cdc14a Suv39h1 Rhov Arhgap24 Hnrnpl Rdm1 Setmar Tsg101 Lemd3 Ccdc25 Sys1 Nop58 Asap1 Gpn3 Itm2c Faul1 Cep89 Pnkp Tmem41b Irf3 Vwa5b1 Atm Ccdc92b Rnf128 Gpr88
Smim5 Paqr4 Rad23a Pank2 Nae1 Aldoc Rbm45 Tyw5 Snx33 Snx1 Sec63 Selenof Mphosph10 C5h1orf174 Uqcc3 Aars1 Cep20 Dhrsx Ddx25 Trim41 Faf2 Anapc7 Rnaseh2c Plaat5 Fam110b
Pimreg Sec22a Hsbp1 Pramef8 Lrp12 Ndufa8 Ywhae H4c2 Sf3a3 Aip Tmtc3 Usp46 Degs1 Crocc RGD1560775 Cyb5b Ren Tmem201 Pdrg1 Ptdss2 Eef2k Dazap1 Ptpn1 Bbs4 Prpf4
Tril Rbsn Casp3 Stum Hdhd2 Racgap1 Actb Golim4 Bola1 Cct6a Idi1 Lgals8 Psat1 Atraid Cnnm1 Ppp2r2b Flrt3 Clasp1 Cfl1 Tmem218 Klc2 Ik Lypd6 Otud4 Pmf1
Slc9a1 Purb Pabpn1 Pycr1 Zkscan2 Fundc1 Zfp518b Adss2 Srpk2 Mgat4a Ppia Capn6 Dhrs11 Zbtb43 Ccl26 Trap1 Abcb1b Stk11ip Aqr Tsacc Ssrp1 Vat1l Wdr75 Ppip5k2 Lca5
Zscan12 Atp5mf Nudt21 Tor2a Eomes Phlda1 Psma4 Ano8 Timm22 Selenot Mcat Zfp704 Nacad Mrpl19 Zfp652 Tspan33 Sgsm1 Mob3a Slc25a28 Cog3 Slc1a1 Chodl Trim33 Tm4sf19 Tubgcp5
Gabarapl2 Ftsj1 Bop1 Zfyve19 Aebp2 Cep43 Epha7 Rassf7 Rcor2 Slc35c2 Traf6 Stard5 Nrdc Dnajc22 Slc25a44 Mmp16 Brca2 Acad11 Prpf31 Fhl1 Spag5 Mtrf1l Thap4 Lrrc27 Elp3
Cab39l Cyp2r1 Stx5 Gatad2b Ptgs2 C2cd5 Robo3 Ctdp1 Clta Slc26a7 Hif1a Tmem160 Stn1 Hars1 Stard13 Pnlip Nsdhl Zbtb7a Trim11 Prep Zfp579 Scarb2 Mettl5 Zfp239 Chst15
Snx18 Megf8 Pgpep1 B3galt6 Dusp1 Wif1 Tmem170a Arf4 Slc35a1 Oard1 Echdc1 Acot8 Tollip Rtf1 Vamp1 Nme1 Insig2 Gsto2 Trappc3 Shc4 Xpnpep3 Nectin1 Mrps23 Cabp2 Ergic3
Kif11 Tssk6 Pcdhb19 Ivd Ccdc102a Gosr1 Abca3 Slu7 Ago1 Mier2 Epm2aip1 Mynn Cdk7 Hnrnpa1 Scnm1 Atg9a Rps24 Traip Eif4e Polr2e Slc49a4 Msl3l2 Elmod3 Toe1 Srgap2
Marchf6 Vdac1 Lyzl6 Poldip3 Tmem65 Cpm Pigo Ky Uqcc6 Ncoa5 Drc4 Enkur Wrn Wdr48 Ccdc12 Abhd16a Clrn1 Tbpl1 Acd Ltn1 Kat7 Hectd1 Ppp1r9b Mak16 Kiaa2012
Lgr5 Cdk19 Hs1bp3 Pcdh20 Pex1 Rnf32 Spty2d1 Haus4 Dnaja2 Slc35b1 Impdh1 Ttyh2 Cebpa Myh2 Metap2 Nhsl1 Rad9b Bin3 Zzef1 Clptm1l Agk Abr Gfus Fabp12 Tafa5
Marchf2 Fam171a2 Tbc1d13 Aco1 Adgrb3 Lrrc43 Pappa Cttnbp2 Pdap1 Ttc9c Utp18 Efna1 Nudt3 Slc16a2 Btf3 Cdk5r2 Rps3 Syf2 Zfp395 Arhgef37 Ubiad1 Acy1 Ndufb8 Ska2 Pds5b
Ncoa4 Nars2 Gnptab Nudt17 Anapc2 Lhx2 Coq8b Kif1a Acsl1 Grb2 Uchl3 Nceh1 Arid4a Ctnnbl1 Bid Slc39a1 Fkbpl Dnm1l Pdcd2 Pgap1 Itih1 Brinp2 Lekr1 Eif3m Catsper2
Ndufa5 Mmgt1 Emb Trio Ipo13 Hdgf Ppp1ca Cops8 Fam117b Dclre1b Mios Cpt1c Sirt2 Hcn2 Ifrd2 Tcn2 Cpn1 Pik3r3 Tomm22 Pelo Rfk Alg11 Melk Pigu Rbm34
Gng12 Slc4a7 Psme1 Arrdc4 Cnot11 Adpgk Tubg2 Tmem184c Zswim3 Birc3 Szrd1 Copb1 Mdn1 Bcl7a H2bc14 Shbg Sipa1l1 Tst Plcxd2 Psmd2 Faap24 Bend5 Wdr36 Cep162 Itpkc
Vdac2 Ndufaf7 Smc1a Fam133b Hist1h2bl E4f1 Gpatch11 Ppip5k1 Actr3 H2az2 Neu1 Eef1akmt1 Wwtr1 Casp2 Plekhf2 Ppt1 Pex10 Rpl22-ps2 Zbtb11 Wdr19 Aspm Gxylt2 Ube2e2 Pds5a Asb8
Rnf7 Fam217b Gpn1 Pxk Pycr2 Ier5l Supv3l1 Rrm1 Polr1a Sema7a Ap1m1 Stxbp1 Gm3045l Dnajc15 Zfp318 Pgp Lasp1 Creb1 Epha1 Acox3 Auh Mrpl49 Rpl41 Rce1 Set
Tspan6 Kif20a Rnf5 Lrrn4cl Cpeb2 Phldb1 Scly Phospho2 Ypel3 Ptbp2 Fpgt Sos1 Nisch Mplkip Ppp1r10 Dnai7 Gpm6a Padi2 Zfp598 Poli Chct1 Gabpb1 Gon4l Naa60 Chtop
Gpr155 Ccpg1 Amph Cox19 Eif2s2 Trmt1 Cdr2l Stoml1 Mapk14 Wdtc1 Mettl17 Tubb3 Fbxl21 Rnf207 Bfsp2 Dxo Zc2hc1c Pef1 Reck Acaa1a Dtna Impa1 Adhfe1 Spns1 Myo19
Parvb Rhbdl1 Mcm4 Zkscan7 Glrx5 Adamts1 Cyb561d1 Babam1 Fam120b Mme Zbtb3 Tuba1b Coq3 Pkd1 Scamp1 Aig1 Arhgap17 Ublcp1 Lsm3 Smn1 Tcf4 Selenom Sox11 Akirin2 Fam161b
Eif3f Ankrd13d Snrpa1 Plekhg3 Sec13 Mterf1 Ca6 Rlf Nek2l1 Ppp6c Eri2 Ctdnep1 Nptn Ppp1r12b Katnb1 Tle4 Vrk3 Klhdc10 Tpbg Rab8a Drg1 Gfm1 Cnot7 Sectm1b Socs3
Tafa3 Spsb4 Inpp5k Tmem131 Phf12 Trim46 Kansl3 Banp Kmt5c C16h10orf53 Pih1d2 Nup160 Pten Fam13c Spred3 Pced1a Thop1 Zfp329 Prtfdc1 Tsen54 Plxnb3 Aldh9a1 Pcgf3 Slc2a5 Rad23b
Sart3 Hrh1 Trappc14 Cimip5 Vps33a Scaf4 Mpzl1 Srsf5 Smarca4 Ccng1 Zcchc2 Rbm27 Kdm5b Arsk Abca1 Elovl7 Ssbp4 Lrrtm2 Slc2a12 Tpgs2 Usp22 Cab39 Cep112 Elf3 Nacc1
Smchd1 Snapc3 Lsm14b Rgs10 Actr1b Fbxw2 Tnip2 Eola1 Utp3 Eno1 Epm2a Sypl1 Rnf44 Sfxn3 Ddr1 Mcf2l Exosc9 Mrtfa Nup85 Pif1 Fbxw7 Paip2b Scn8a Mrpl42 Tbc1d25
Pbk Mrps9 Cpt2 Ptcd2 Unc80 Zfp518a Lsm6 Atp6v1g2 Dstn Suox Cdc6 Rwdd4 Pcca Slc25a10 Tmem121b Fam229b Cwf19l2 Frmd8 Esyt1 Atg101 Mad2l2 Aars2 Kxd1 Tprn Dus2
Slc9a4 Serinc1 Lrrc28 Sik2 Maged1 Ubald2 Piezo1 Krt80 Aldh7a1 Vps16 Pik3c3 Smcr8 Vwa5al1 Gcdh Cep295 Cybc1 Cdon Zscan26 Shank3 Mphosph8 Ubox5 Vps53 Kifc1 Slc17a5 Eif4h
Trub2 Sbk1 Ptprm Lrrc40 Wasl Fbxw4 Taf4b Snx17 Nphp4 Mrpl11 Oxr1 Esr2 Pop7 Mcm2 Nanos1 Meaf6 Arih2 Ptprr Poglut2 B3galt2 Scyl3 Znf846 Srsf2 Iffo1 Tmbim4
Xpnpep1 Npy1r Tmprss11f Pxdc1 Odf2 Thg1l Cux2 Ubp1 Gfod1 Micos10 Dll1 Pebp1 Snx13 Rnf13 Ptgr2 Cops7a Gemin4 Lig4 Pou3f2 Npr1 Naa20 Rabl6 Ccnyl1 Pdxdc1 Drc2
Tspan3 Oacyl Slc4a5 Dnajb5 Erf Mex3a Acp1 Pik3ip1 Slc39a6 Hirip3 Setd1a Cep85 Ap1ar Cacnb3 Tcaim Wdfy3 Rep15 Tcp1 Dhx36 Lrriq3 Get3 Tmed2 Nip7 Slc35d2 Pck2
Cptp Ppp2r5a Paxx Letmd1 Ptpn3 Pa2g4 Stk11 Zfp61 Riox1 Wtap Ssc5d Gins3 Ost4 Sh2d7 Rad50 Map3k11 Edrf1 Tnfsf13 Zfp36 Dpf2 Smg9 Rgs3 Fiz1 Mb21d2 Gmpr2
Ankrd13c Fgf22 Eif4g2 Dpysl3 Depdc1 Snx5 Timp4 Mthfd1l Filip1 Gins4 Ptma Ccn3 Bscl2 Prune1 Glrx3 Celf3 Ap3d1 Rnps1 B2m B4galt5 Col4a4 Rps21 Eif4a1 Rab36 Gnl3l
Ccdc185 Rtcb Luc7l3 Tspan11 Zfand2b Pfdn5 Rpl7l1 Il33 Drc12 Xpa Top3a Wars1 Sub1 Alg12 Ranbp2 Ago4 Pabir1 Snrnp25 Prc1 LOC100363289 Ccnt1 Bend4 Kcnj13 C2h4orf46 Pcna
Usp38 Siah3 Pold4 Ubqln1 Chst6 Sesn3 Gk Klhdc9 Sox6 Yipf1 Fancc Tmem205 Hnrnpa0 Arpc4 Wwp2 Mrps25 Atp13a2 Prtg Arsl T2 Mrps27 Slain2 Tor1b Dek Tsen2
Ralgps1 Setd6 Tmem259 Gdap2 Sptssb Grk6 Lyrm4 Ddx39b Ndc80 Smyd5 Rassf2 Aen Prrx1 Mmd2 Frs3 Bmal1 Fam110a C19h16orf86 Nup54 Gucy1b1 Tmcc2 Utp15 Atp2a3 Ccdc90b Ube4a
Parp3 Osbpl9 Hist1h2af Actl10 Glo1 Abhd2 Abcc10 Hemk2 Vwa7 Dpysl4 Actl6b Armc1 Pacsin2 Sesn2 Me2 Zfp513 Cdc42bpb Krt24 Mdm4 Xpo4 Myo6 Siva1 Marcks Slc30a7 Gng4
Mtbp Slc22a2 Rab33a Marchf7 Ptcd1 Slf2 Cenpt Ppp1r11 Aspdh Vgll4 Potem Kcnab3 Pum2 Cinp Pcnx3 Naga Nucleolin C7h22orf23 Tas2r117 Tnks Rimoc1 Jade2 Tomm20 Cep57 Rgr
Chst11 Rae1 Rps16 Lonrf1 Fcho2 Fundc2 mt-Cytb Rpl14 Synj2bp Kdm1b Brd4 Fads2 Yipf5 Ch25h Noc4l Vps13d Slc3a2 Fancl Bsg Uba3 Ptger2 Afg3l2 Spry2 Ranbp6 Gpnmb
Odad2 Ganc Slc2a6 Fto Sgf29 Cep95 Cog2 Zc3h11a Mrgprf Atp13a1 Prmt5 Cct8 Mrps34 Rint1 Sv2c Klhdc4 Acbd4 Mrps7 Pisd Dusp22 Stk38 Cacna1b Dscaml1 Jade1 Ckap2l
Minar2 Yipf2 Tbxas1 Ndufs5 Paqr9 Slc30a4 Gtf2a2 G3bp1 Optn Spef1 Zdhhc23 Sfpq Hmgb2 Lmf1 Cryzl1 Mapk9 Magi3 Ifngr1 Parp11 Phf13 Tcf3 Tet3 Retreg3 Wnt5a Trim35
Slc38a6 Tardbp Tmem107 Canx Pou2af3 Pmm1 Il6r Slx1b Ykt6 Med23 Trim17 Septin5 Pofut4 Narf Fbxo28 Vcf1 Atl1 Slc50a1 Ciz1 Polr2b Rad9a Mbp Ttll1 Dusp12 Celf2
Plch1 Slc35d3 Lig3 Castor2 Uqcrc2 Vezt Prpf3 Naca Nudt18 Fam168b Eprs1 Mfsd2a Rhbdd3 Ect2 Rere Dgcr8 Eif3a Uvssa Gtse1 Orc5 Snupn Ppp4c Prpf19 Nedd9 Tph2
Ipo4 Gad1 Usp28 Prrg2 Mtor Sgta Hspa2 Mrpl32 Fancb Wdr47 Ppp2r1b Zdhhc3 Pdyn Whamm Mdh1b Tox4 Ptov1 Mtx2 Sulf1 C19h1orf198 Tnpo1 Ssh1 Amotl2 Eefsec Tmem87b
Cfdp1 Ppm1b Btaf1 Aox1 Klhl21 C15h14orf119 Cyb5r2 C1ql1 Tpx2 Lgr4 Dnph1 Dusp7 Tti2 Tomm40l Zfp692 Ndufb2 Pbrm1 Wdr13 Bend7 Stambp Ubn1 Mus81 Prpf4b Pcdha7 Arl2
Styxl1 Cfap97d1 Snrnp70 Naa25 Gpatch2 Hnrnpm Kcnj10 Tle6 Zfp319 Aup1 Ift140 Phkg2 Lrrc49 Trappc13 Wnt1 Rgs13 Slc25a3 Tmem237 Rhoc Gimap8 Haus6 Htatsf1 Coq8a Mapk10 Ddit4
Extl2 Ints9 Psmc3ip Hacd1 Slc19a2 Rpf2 Upf2 Kif24 Ercc5 Gstm7 Relch Dnai2 Pc Usp20 Kcne4 Ndrg4 Opa1 Nob1 Spdl1 Pip5k1c Clic4 Psd4 Sf3b3 Donson Klhdc1
Hycc1 Ddx46 Sacm1l Tmem14a Mdh1 Tmed5 Fam167a Rhob Polr3h Ankra2 Grpel1 Alg9 Cdv3 Zfp335 Scnn1g Catip Mfsd11 Cdh24 Rnf187 Nfu1 Cpsf1 Zfp219 Gpatch4 Gabrg1 Wbp1l
Rtn2 Or9i1b Chst14 Osgep Noc3l Ptbp1 Rmdn3 Togaram2 Klf11 Zfyve16 Ambra1 Bche Slc25a29 Ndufb7 Fbxo36 Ophn1 Parp12 Stx1a Eif3j Pycr3 Ski Tbcc Ankrd6 Dmac1 Dnaaf3
Mxd4 Fosl2 Rmc1 Hist1h2bo Mllt6 Ptpdc1 Olig2 Ift27 Borcs6 Rps6kb1 Heatr5b Wipi1 Nagpa Prr13 Mia2 Lancl2 Mapkap1 U2af2 Tab1 Ralgapa2 LOC100363782 Slc38a7 Uqcrfs1 Ndufb6 Ogfod1
Zfp748-ps1 Coq4 Exosc5 Tmcc3 Clptm1 Rad21 Eapp Adipor1 Rttn Bbs10 Rps2 Rpl23 Zfp394 Otop2 Elfn1 Ddx51 Eif4ebp3 Recql G3bp2 Fbxo7 Sft2d3 Tmem64 Ehd4 Trappc12 Kiaa1191
Pou2af2 Tmbim6 Stau1 Sdhaf2 Cip2a Atp5f1a Edar Galns Fmnl2 Arhgap26 Zfand3 P4ha3 Rptor Hsd17b12 Atp10d Zscan21 Cox7c Ddias Krcc1 Mrm2 2510039O18Rikl Cdc37l1 Tcf7l1 Dnaaf19 Fbxw11
Itpk1 Nanp Klf6 Ap2s1 Ufc1 Btg3 Ercc3 Sike1 Lamtor3 Tmem50a Rps8l1 Ciapin1 Ankrd40 Atg2b Tp53i11 Or6k6 Prdx6 Gale Mcrs1 Cetn2 Tomm5 Ndufaf2 Lin7c Pcdh9 Mark1
Map7d1 Rora Fbxo5 Galnt10 Fxyd6 Sh3d19 Kifc3 Ptms Bbs5 Macf1 Astl Dusp4 Slk Cog7 Spata7 Ankmy2 Ndufb4 Wdr20 Hif1an Cep55 Fgd6 Cabin1 Rps23 Creb5 Nkd2
Diaph1 Znf431l4 Chmp4b Itga8 Adam17 Med31 Leng1 Abhd13 Eya3 Scaf11 Zbtb47 Rtel1 Katnbl1 Otud6b Lrrc8a Vac14 Ttll13 Pdcd11 Polr1e Ddit3 Add1 Stat3 Clp1 Drc3 Pms2
Rwdd3 Cd5l Cd164 Pdp2 Kash5 Zfp655 Swt1 Rrp36 Tshr Nup210l Mlf1 Myadml2 Cpsf2 Cemip2 Gstm6 Snn Tgoln2 Sarm1 Ankrd1 Kdm6a Col11a2 Ankrd54 Psmd1 Nosip Marcksl1
Kif26a Snd1 Ggnbp2 Mtco3 Thap6 Gkap1 Nol10 Aph1a Kcnq3 Entrep3 Rsf1 Vps26c Ggnbp1 Gnpda2 Ptpn9 Tgfb2 Ndufb11 Map1a Brf2 Cnbp Med24 Senp7 Snx29 Sult5a1 Smpd1
Yars1 Eif3b Zkscan5 Gas2 Sumo1 Mrpl13 Tma16 Slc38a9 Vcpip1 Pcdh11x_predicted Aasdhppt Pacs1 Anapc5 Sptbn1 Eif2b3 Twf1 Arhgef11 Gstp1 Rpl3 Cyb5r3 Atp6v1d Nkain2 Ndufs2 Herc1 Pnpt1
P2ry1 Mrpl51 Abat Adar Rprd1b Atrn Mrpl34 Ints6 Kitlg Peak1 Sde2 Gpcpd1 Kiz Ube2d3 Brd9 Srsf1 Metap1d Syn2 Zfp143 Lmnb1 Srrm1 Zfp36l1 Crebzf Rpl5 Ptges3l
Egln2 Rnf41 Xrcc5 Nipa2 Dnaaf10 Ttc9b Dnal1 Arb2a Napa Prpf38b Sap130 Tceanc2 Prr11 Lrch4 Kdm8 Mtrex Klc4 Stx6 Cluh Akna Prmt1 Cdkn2aip Gzf1 Uspl1 Eif4a2
Zmat4 Ppp2r3c Kpna2 Tom1 Hnrnpc Anks3 Tex56p Ndel1 Pex14 Zfp711 Osbp Sdccag8 Gng7 Nme6 Fam13a Slc25a5 Borcs8 Gan Neto1 Gpd2 Pphln1 Lmf2 Pdgfa Ndufa6 Glg1
Nhlrc2 Mmp7 Irak1 Bloc1s5 Apool Map6d1 Azin2 Rac1 Ccdc61 St3gal5 Gar1 Fgf19 Ate1 Cnot6l Pithd1 Man1b1 Gpc6 Dpm3 Jagn1 Ifitm10 Exoc3 Plekhj1 Rpl29 Cry2 Carnmt1
Ppdpf Pard6a Tbc1d23 Tle1 Ddx41 Sh3bp5 Myo9b Fastkd1 Fdx2 Foxc1 Tmem177 Pnma1 Bhlhe22 Kif3c Dyrk1b E2f4 Pacs2 Lmna Atosb Hat1 Reps2 Csrnp3 Rpp30 Actr1a Setd7
Per2 Vps35l Commd9 Eml6 Cdh11 Habp2 Lage3 Drg2 Ankrd39 Nifk Prorsd1 Rtca Hydin Dok6 Supt5h Alkbh4 Esr1 Pcyt1a Tob2 Rrs1 Elmod2 Smad6 Imp3 Ppm1k Nek7
Nhej1 Ush1g Serinc3 Hsd3b7 Nup98 Kdm5a Bub3 Cars1 Gsx1 Bin2 Clba1 Mrto4 Taar7e Sp7 Rpl6 Ugdh Septin8 Cntf Tp53rka Hnrnpk Srf Hnrnpul1 Aanat Fgfr4 Ccna2
Carmil1 Nol6 Dbnl Lap3 Btn2a2 Fis1 Asb13 Hsp90ab1 Ccdc167 Ube2v2 Plpp4 Fn3krp Cct3 Tssc4 Ripply2 H2afx Rwdd1 Sdf4 Gli2 Sh3yl1 Eef1akmt2 Atp7a Zfp354a Hdac8 Ncln
Mcm10 Lrif1 Pam Glud1 Slc16a6 Psmb9 Nrbp2 Mafb Pbx3 Nbeal2 Zfhx2 Thumpd2 Tmed4 Samd12 Pcyt1b Dab1 Ncstn Rnf149 Lmo2 Caap1 Tmod2 Ctsa Zfp677 Rab4b Cps1
Rnf4 Dvl1 Atxn7 Atp6v1b2 Gopc Cep295nl Rgs12 Cul4a Mau2 Rab3a Gpr37l1 Rps25 Sorbs3 Prkch P3h2 Taf1c Mycbp2 Por Nfkbie Tor1aip1 Mbip Pnkd H2ac4 Taf6l Dnlz
Slx4 Pum1 Mapre1 Zfp879 Prdm4 Pex11b Lpar1 Azin1 Cenpc Txnl1 Sptssa Smarce1 Spg11 Dus4l Gigyf2 Uvrag Pafah2 Fgf7 Sigmar1 Plpbp Atr Sdf2l1 Dnajb12 Dmxl1 Gorasp2
Ttl Kars1 Arfip1 Plekho2 Ccdc157 Rhobtb2 Tex14 Tfb1m Dync2h1 Ccdc126 Ccdc184 Camk2d Tmem134 Vip Mex3b Trim67 Cox5a Smim14 Rdh13 Ska1 Rnaseh1 Psph Pick1 Hesx1 Fmc1
Sec24a Isca1 Tsnaxip1 Srbd1 Psmb5 Iftap Erlin1 Nmi Mipep Chmp7 Rbbp6 Serf1 Fryl Dclre1a Lsm4 Dhx38 Sema4a Rad51ap1 Sumf1 Taf11 Slc39a3 Junb Ccnjl Naa35 Bbs2
Proser1 Ldhb Tmem128 Fabp7 Commd7 Myl9 Helb Lratd1 Ppa1 Scube1 Siae Fbxl6 Agbl3 Adamts5 Dpf3 Hcfc2 Ppig Ythdc1 Ssr2 Rnf216 Mocos Uba52 Wdr12 Ksr1 Evi5l
Cdc34 Eif2ak3 Stard4 Kctd4 Odf2l Ppp1r3e Dnajc8 Crebl2 Cnpy2 Cntn6 Bloc1s3 Bcl11a Fntb Spast Ephb2 Mpg Sema6d Tial1 Atp5f1d C1qtnf2 Herc3 Mnat1 Rnaseh2a Tnfaip1 Ube3c
Tor1aip2 Gmcl1 Rnmt Mog Cdh10 Crispld2 Anapc10 Gtf2a1 Slco5a1 Chfr Coasy Gprc5b Lmnb2 Gemin2 Tmem150a Aptx Psmd8 Eri3 Tcf12 Purg Ipp Nnt Mrpl47 Creg2 Rbm15b
Txn2 Saxo6 Pars2 Nagk Timm50 Dnajb3 Tmem198 Rab1a Gstm1 Zfp142 Retsat Fan1 Pafah1b1 Epas1 Irak2 Hps1 Tmem44 Ccdc47 Ehmt1 Eeig2 Psmg3 Rps27 Trit1 Insig1 Mettl9
Cul5 Txndc12 Cyb5d2 Isl1 Mysm1 Fkbp14 Appl2 Chkb Ppp1r16b Abhd11 Fem1c Gstm4 Tmem175 Ash1l Aktip Abcb1a Dpp8 Stxbp3 Dennd10 Terf1 Ctnnbip1 Kif26b Mrpl35 Mbnl2 Cdk5r1
Dnaaf5 Psenen Tnfsf13b Tubgcp3 Fkbp2 Tmem216 Eloc Mapkapk5 Smarca5 Scmh1 Tars1 Ubxn11 Rps27l Gpr150 Fbxw10 Nvl Ropn1 Spice1 Klf9 Dcaf10 Sec24c Impdh2 Rmnd5a Ctsl Acadsb
Dlec1 Lmbr1l Slc37a2 Zfp41 Mrps10 Ccnl2 Npff Pptc7 Ubac1 Eif4b Fyn Zfp346 Cep85l Trmt13 Rft1 Sec23ip Mrpl33 Dynll2 Smim29 Itpr1 Adam10 Snx27 Ptpn23 Stard3nl Zfp282
Sbno1 Ppwd1 Eme2 Arhgap21 Ndufs1 Prelp Blm Il1r1 Dcx Fut9 Rab3c Rilpl2 St7l Ifnar1 Zfp563 Nudt16 Angel1 Gpr107 Tp53inp2 Atp5mpl Naf1 Ehmt2 Rprd1a Lyrm2 Syt17
Ints4 Cdk12 Fance Mrpl45 Gucy1b2 Dnajc19 Clk4 Sh3bp5l Lactb2 Mettl6 Cdk1 Ppp1r12a Agpat4 Adra1b Skp2 Camsap2 Senp8 Sugp1 Ropn1l Prl3b1 Peli1 Ttc3 Pias3 Nup133 Asb7
Cnep1r1 Ghrh Pkig Asph Vps4b Blcap Camta2 Rpl18a Pofut1 LOC499715 Pmpcb Arv1 Rragc Lrrc8c Tspyl1 Cdca7 Ctr9 Lzts2 Exosc7 Mdh2 Ttc33 Spag1 Tmem229b Cactin Rbm8a
Tsga10 Ehd3 Arfgef2 Thsd7a Rsad2 Zfp703 Masp1 Mtco2 Tgds Trmt112 C2cd3 Fgl2 Rad1 Has2 Bet1l Dnah2 Lrp3 Timmdc1 Acot7 Htra2 Rapgef5 Ciao3 Mterf4 Map3k4 Pcdh17
Pik3cb Zfp354c Nat8l Psmg2 Cks2 Tmem52 Slc10a4 Rack1 Glb1l Dnajb6 Stxbp4 Plk4 Rin2 Mrpl14 Hspd1 Clip2 Ccdc91 Myh4 Agap2 Tctn1 Hs2st1 Akr1a1 Frem1 Pfdn6 Or1x2d
Nek4 Cdc42 Ttll9 Acp2 Xrcc4 Errfi1 Tmem69 Lrrc17 Atg12 Ist1 Rexo2 Tbc1d4 Crtc1 Mrpl50 Gss Dsn1 Knstrn Schip1 Nomo1 Frg1 Cops4 Sp3 Tead1 Pole4 Apex1
Ccny Larp7 Necap1 Faxdc2 Ext1 Copg2 Pcdha8 Kcnj14 Msl2 Rpe Tmem229a Leng8 Rbpjl Timm10 Tpr Nrsn1 Lsamp Ndufa3 Ifnb1 Fbxw8 Madd Prpsap2 Fbxo33 Tmem39a Slc35b2
Hcfc1r1 Bmf Sesn1 Prdx3 Ppp1r21 Ptpn22 Brix1 Cs Aspa Sord Ctsd Rsph14 Dner Psmb10 Bub1 Ociad1 Cep44 Calm2 Trappc2l H2ac21 C2cd4b Tjp3 Gem Ssu72 Rab27a
Aagab Hs3st3b1 Slc10a7 Hnrnpa3 Morc1 Zfp277 Spata24 Zbtb7b Ptcd3 RGD1562683 Eif1ad Sox13 Prrg1 Ino80e Dph1 Ipo9 Pnpla7 Tf Ptn Tbc1d5 Gatad1 Bms1 Hes1 Cpne4 Rsu1
Sphk1 Dhx15 Slirp C2cd2 Hsph1 C2cd2l Eef2kmt Etv1 Zmym4 Hectd3 Zfp444 Mall Cenpo Kank2 Pabpc4 Arf3 Elac2 Oaz1 Cmip Hnrnpr Eed Dip2a Apold1 Srp19 Bcl2l2
Htt Hacl1 Rtf2 Soga3 Cideb Mad2l1 Cdo1 Ezh2 Ncald Pprc1 Foxk1 Alg2 Celf4 Tpra1 Med12l Zc3h3 Rbmx Kbtbd6 Msto1 Zfp608 Rundc3a Paqr6 Cltc Mrfap1 Higd1a
Smad1 Haus5 Mprip Armc8 Nop10 C1h6orf118 Cln8 Pgm1 Zfp637 Arl6ip6 Eif1 Scfd1 Zfp964 Rhobtb1 Dipk1b Ttc16 Tpd52l2 Nkap Znhit1 Lancl1 Itm2b Col16a1 Srsf4 Dimt1 Bloc1s4
Pias1 Snx14 Sh2d5 Ola1 Sclt1 Zfp496 Pbld1 Ccdc50 Cby1 Tjap1 Chn2 Dctn1 Grid1 Bmp1 Cipc Entpd4 Khnyn Card10 Prpf6 Rab10 Dhx8 Map7 Znrd2 Cyp4f5 Mad1l1
Eps15l1 Prkci Tas2r137 Fyco1 Flad1 Mipol1 Slc25a17 Qrich1 Mideas Upf3b Iffo2 Ranbp1 Rb1 Ccdc9b Umps Phf14 Tmem200a Rb1cc1 Tmem43 Taf8 Slc31a1 Stk10 Apbb3 Nol12 Fam43a
Top2a Sox2 Nfil3 Zfp503 Skil St6galnac3 Inpp5b Fam89b Atcay Dnajb1 Tpmt Inpp1 Pja1 Nucb2 Pola1 Creb3 Alg8 Ndufc2 Zfp54 Fam219b Dnajc17 Vars1 Kcnf1 Atp6v0b Fancf
Rhot1 Hrob Bloc1s6 Zic2 Sdha Ess2 Dcaf5 Cap1 Mettl18 Bdp1 Hccs Magi1 Cdc42se2-ps1 Pkm Sync Ak2 Snrpb2 Paics Armc10 Arfrp1 Noc2l Gmeb2 Ier5 Zswim4 Sptan1
Hmg20a Pak5 Vapa Aga Bclaf3 Dennd6a Stk16 Maml1 Shank2 Pstk Usp5 Ttk Retreg2 Prkaca Top1mt Rictor Clns1a Cbx3 Pipox Gfi1b Dars2 Cdpf1 Poc5 Fggy Polr2m
Pitx3 Cars2 Svil Inpp5f Spred2 Acat2 Pdpk1 C7h8orf33 Vat1 Asf1b Znf780b Samd4b Togaram1 Ggn Zfp668 Gdpd1 Pank1 Capza2 Lrrc46 Apoe Gins2 Kank3 Mtmr7 Capza1 Trim59
Gga2 Mocs1 Tut1 Ube2g1 Tet2 Smim7 Mgat4b Galk2 Yipf4 Gtf2h1 Gabarap Gpkow Dnali1 Tsr3 Wrap53 Ubqln4 Ehhadh Lman2 Hspa1a Tfap4 Wbp2 Zfp292 Sox10 Pigl Wdr74
Dynlt1 Dhx37 Scarb1 Cdk17 Ghr Pola2 Ldha Tyms Mccc1 Hddc3 Chchd6 Pard6b Msantd4 Wls Syn1 Lrrk2 Prmt7 Sar1b Otub2 Phf5a Guk1 Nono Cradd Nars1 Sbf2
Gbf1 Prdm9 Tuba1a Ift56 Rprd2 Nrip1 Miso1 Med26 Tcf25 Gria2 Snrnp48 Peg12 Klhl5 Ust Sucla2 Srp14 Xpo1 Flrt1 Med4 Zhx3 Vgll3 RT1-CE7 Foxo3 Eif2d Kat6a
Sec23a Wdr33 Akap12 Dad1 Nudt13 Myl12a Ift80 Smarcd2 Uggt1 Tmem18 Arl6ip5 Atp5mg Nat8f5 Mybphl Fat1 Zfp133 Ptpn5 Fcf1 Nlgn1 Smndc1 Ndufs8 Dhx9 Rnf167 Jarid2 Rps27a
Stk4 Klhdc2 Fcrla S100b Ccdc34 Rsl24d1 Zcchc7 Pmvk Med13 Rdh14 Dynlt2 Ppp1r14b Arhgap35 Mdfic Nup58 Xpr1 Ciao1 Erlec1 Mtnd6 Znhit2 Ttc39d Rnf166 Tcf7 Smu1 Gpi
Mrps17 Cct2 Dlat Cenpi Tcerg1 Caskin2 Htr3a Nrg2 Pi4k2a Pde8a Hapln2 Atp6v0a1 Actr2 Pank3 Ppil1 Cnksr3 Poc1b Hspa1b Hars2 Bax Klf5 Insc Gtpbp1 Ercc8 Tent5b
Lias Tbc1d2 Ndufv2 Zfp687 Cdyl Ube2j1 Map4k5 Arl8a Rab39a Smarcad1 Calm1 Homer1 Eci1 Asb6 Txndc17 Evi2a Rcan2 Cnot8 Sap30bp Osbpl11 Thada Mrpl23 Gpr3 Gsn Pkd2
Ube2g2 Mtrfr Rap2a Prkdc Usp53 Washc2c Vps52 Sema4g B4galt7 Tubgcp6 Lmln Ankrd10 Scamp3 F2rl1 Ogdh Sec22b Mc4r Wdr18 Msh6 Aaas Mrpl52 Psmc2 Smim15 Mfsd12 Poldip2
Rab13 Ube3a Fbxo30 Fbxo22 Nectin2 Xrn2 Asic5 Traf2 Morc3 Olfml2b Trak1 Hyal2 Il1rap Igsf9b Vps26a Mier3 Psma1 Ppp1r2l1 Cyp2j10 Slc35a4 Pecr L3hypdh Ciao2b Glb1 Lysmd3
Fasn Hnrnpf Rab31 Kctd11 Cpox Ddx5 Izumo4 Cox8a Pcdhb5 Actr8 Otor Miga2 Ahctf1 Men1 Dorip1 Pdf Cebpg Polg Zfp39 Spsb3 Kif2c Sgpp1 Tnfrsf1a Fa2h Gnptg
Kif5b Ddb2 Cd274 Prr14l Naa30 Prdm10 Zfp574 Pcsk2 Afg2b Rbm5 Susd6 Pitrm1 Pip4p2 Isy1 Tmem70 Lzic Tmem120a Faap100 Fzr1 Aar2 Hus1 Rnf6 Cops5 Maff Isg20l2
Pcdhac1 Ybx1 Ints3 Nufip2 Pcdha13 Rab27b Ppil4 Oxsr1 Wdfy1 Kdm2a Prdx4 Nek6 Fbxo10 Tmem106b Zc3h6 Mfge8 Nsmce1 Hm13 Tm9sf3 Dffb Tyrp1 Thap2 Tdg Enc1 Cyp51
Trmt10a Muc1 Btbd16 Adamtsl2 Dpp3 Dync1li2 Exo5 Bfar Ube2h Scd Guf1 Kdm4d Dnai4 Nudt10 Washc4 Tbce Lrrc61 Dnajc2 Zfp638 Pafah1b2 Ikbip Otub1 Nfasc Zfp324 Lrch3
Eef1akmt4 2610008E11Rikl Zfp532 Polr2j Pom121 Rps6ka5 Hibch Cartpt Cep41 Hspa4 Ppp1cc Arhgap12 Psmg1 Ralgds Sart1 Atat1 Serpinb1a Elk4 Dennd2b Ythdf3 Pot1 Dync2i1 Cep350 Nudt9 Slc22a17
Apaf1 Prcc Pdik1l Naa40 Ttll5 Mgam Lyrm7 Rnf126 Plagl2 Vps25 Clpx Tpst1 Adgrv1 Specc1 Map3k3 Mgme1 Atxn3 Atp5me Ap5m1 Syngap1 Prmt3 Gpbp1 Cyp2u1 Nmt2 Mms22l
Pskh1 Fmo4 Cript Zng1a Clcn6 Rab4a Myzap Heatr5a Aak1 Dbil5 Bnip1 Polr2f Sod3 Ldlr Wsb1 Nsun2 Klhl7 Tm2d3 Alg1 Cyren Dera Arhgap39 Nubp2 Uri1 Mrpl21
Zfand5 Abce1 Ywhaq Mybl1 Maco1 Med19 Fam169a Pax6 Itpr3 Snx19 Fdxr Mrpl22 Plpp1 Snrpa Sez6l Gpr158 Mpc1 Pfkfb3 Acsl4 Ankfy1 Coq10a Cyp20a1 Incenp Ern1 Map4
Nprl2 Fam220a Etnk2 Gba3 Gramd2b Rprml Cib1 Dnpep Rbbp9 Ydjc Mrnip Npm3 Pinx1 N4bp1 Snca Dpyd Ttc39a Cwf19l1 C3h11orf96 Rock1 Pigc Utp20 Usp6nl Heatr3 Fkbp1a
Pcdh8 Glra1 Tbc1d10b Lingo1 Tia1 Ran Pin4 Terf2ip Abraxas1 Etv4 Cks1b Slc16a14 Timm8b Krit1 Akr1e2 Psmb2 Nav3 Tex30 Lrig2 Pfn1 Bcat2 Prl4a1 Pan3 Ttc13 Gosr2
Zc3hc1 Dmxl2 Psma2 Aass Lrrc14 Esyt2 Eif4e3 Zfp472 Nkiras2 Tm7sf2 Dcph1 Rundc1 Scrt2 Mrpl3 Coq10b Kmt2e Hspa14 Prps1l3 Adprh Amz2 Zscan29 Kdm4c Epcip Actn3 Dgat1
Cyth2 Dynll1 Cnih4 LOC100363112 Erp44 Znfx1 Tert Fam3c Sugt1 Klhl18 Ccs Zfp949 Ucn Msh5 Wdr81 Yipf6 Btbd10 Mtfr2 Enpp6 C1h10orf143 Vma22 Arl5a Fam174c Dnal4 Epn1
Hist1h1c Med21 Kif7 Mrps2 Cox6a1 Ewsr1 Atxn1l Hyou1 Pabpc1 Dnajc28 Otud5 Pcnt Itprid2 Mocs2 Tomm70 Eif2ak1 Opa3 Leng9 Snx9 Slx4ip Csnk2b Cops9 Ak9 Phf7 Gpt2
P3h3 Dennd6b Loxl1 Map3k9 Sptlc1 Tspyl2 Zfc3h1 Ankub1 Pcdhgb8 Cage1 Tfcp2 Aff1 Sgcd Tmem127 C12h12orf43 Supt16h Rpl13 Cmpk1 Crbn Tbc1d32 Fkbp10 Hsd17b11 Yars2 Mfsd8 Arid1b
Brinp1 Shprh Zmym6 Tceanc Grin1 Zfp11 Sec31a Plcxd3 Dph3 Fam168a Gfod2 Tbc1d8b Slc25a25 Pggt1b H2bc27 Slc35e4 Tsku Edem3 Tgs1 Ddx1 Glt8d1 Aco2 Pmel Akr1c13 Tmed9
Snw1 Kat14 Clk2 Sap30l Rpl31 Cnih1 Macrod1 Cdk11b Mtmr9 Ppp4r3b Pvr Coro1c Notch2 Zfp37 Smtnl1 Hnrnpu Klhl11 Grpr Gpx2 B3gat1 Mfap5 Ugt1a1 Snapin Dcp1a Nabp1
Erh Slc25a32 Prxl2b Myof Fbxl4 Cyfip1 Dvl3 Il17rb Oasl2 Ncapg2 Ckap2 Anapc16 Rapgef3 Tspan17 Zpr1 Agfg2 Rps18 Ppp6r1 Blmh Dnaaf9 Fam114a1 Sstr2 Gart Fam180a Rufy4
Sgo2 Nudcd1 Hspe1 Hp1bp3 Mospd3 Taf6 Naxd Pcmtd2 Rhoq Srebf2 Cfap298 Abhd17a Pou2f1 Cycs Nsg2 C10h5orf15 Smagp Haus7 Spryd4 Krtap12-2 Psmd7 Ubxn1 Pnrc2 Usp1 Papolg
Cdkn2b Mtus1 Rbm48 Orc2 Tmem214 Mblac2 Rrp9 Urb1 Cbx6 Sh3tc2 Micu2 Slc10a6 Abcb10 Trex1 Dusp6 Hes6 Kazald1 Ints11 Dnah7 Stx12 Ikzf5 Gfm2 Thrb Fzd1 Gpr19
Rars1 Svop Irs2 Bdh2 Ssr1 H2bc21 Patl1 Lrwd1 Map1lc3a Irak3 Trmt2a Timm10b Gtf3c5 Etv5 Kctd2 Brd1 Cyp7b1 Cibar2 Mtx1 Oxct1 Lrch1 Stradb Jrkl Ppme1 Gask1a
Sdf2 Gal3st1 Fam8a1 Uqcr11 Dennd5a Tkfc Zbtb20 Slc52a2 Mrpl43 Vrk1 Rplp0 Ggps1 Atxn7l2 Abcd4 Naa80 Ramp1 Ybey Creb3l1 Brf1 Ms4a18 Hdac11 Dcaf17 Pcdha12 Nup62 Papola
